Gene set: Increased Susceptibility To Poxviridae Infection MP:0020928
Species: Mus musculus
Database: Enrichr library MGI Mammalian Phenotype Level 4 2024
Set type: genes associated with a phenotype
Resource: http://www.informatics.jax.org/

Genes (11):
- Agbl4 (ATP/GTP binding protein-like 4)
- Agbl5 (ATP/GTP binding protein-like 5)
- Cgas (cyclic GMP-AMP synthase)
- Ifnar1 (interferon (alpha and beta) receptor 1)
- Ifnb1 (interferon beta 1, fibroblast)
- Ifngr1 (interferon gamma receptor 1)
- Il6 (interleukin 6)
- Irf1 (interferon regulatory factor 1)
- Lta (lymphotoxin A)
- Pik3cg (phosphatidylinositol-4,5-bisphosphate 3-kinase catalytic subunit gamma)
- Tnf (tumor necrosis factor)
